# short-chain fatty acyl-CoA dehydrogenase activity

Organism: Bos taurus
Source: Gene Ontology annotations
Aspect: molecular function
Evidence codes: IBA biological aspect of ancestor; IDA direct assay; IEA electronic annotation; ISS sequence or structural similarity

Catalysis of the reaction: a short-chain 2,3-saturated fatty acyl-CoA + H+ + oxidized [electron-transfer flavoprotein] = a short-chain (2E)-enoyl-CoA + reduced [electron-transfer flavoprotein]. A short-chain fatty acid has an aliphatic tail containing fewer than 6 carbons.

Genes annotated directly (5):
- ACADM (acyl-CoA dehydrogenase medium chain): enables, IEA
- ACADSB (acyl-CoA dehydrogenase short/branched chain): enables, IEA; ISS
- ACAD8 (acyl-CoA dehydrogenase family member 8): enables, IEA
- ACADS (acyl-CoA dehydrogenase short chain): enables, IDA PMID:6712627; IEA; IBA
- IVD (isovaleryl-CoA dehydrogenase): enables, IEA

Identifier: GO:0016937
Synonyms: short-chain acyl CoA dehydrogenase; short-chain-acyl-CoA dehydrogenase activity
Parent terms: is a acyl-CoA dehydrogenase activity
Child terms with annotated genes: short-chain 2-methyl fatty acyl-CoA dehydrogenase activity (2); 3-methylbutanoyl-CoA dehydrogenase activity (1)
